microRNA set: cellular response to molecule of bacterial origin (GO:0071219)
Species: Mus musculus
Database: miEAA, GO Annotations indirect mature

microRNAs (20):
mmu-miR-1192, mmu-miR-124-3p, mmu-miR-129-5p, mmu-miR-146a-5p, mmu-miR-148a-3p, mmu-miR-149-5p, mmu-miR-17-5p, mmu-miR-188-3p, mmu-miR-26a-5p, mmu-miR-30e-5p, mmu-miR-344d-3p, mmu-miR-344e-3p, mmu-miR-34b-5p, mmu-miR-369-3p, mmu-miR-374b-5p, mmu-miR-375-3p, mmu-miR-410-3p, mmu-miR-495-3p, mmu-miR-669f-3p, mmu-miR-673-5p
